Organism: Homo sapiens
Source: miEAA, miRPathDB GO Biological process mature

microRNAs (2):
hsa-miR-145-5p hsa-miR-3134

microRNA set: cellular response to sorbitol
